Gene set: Norovirus Hu/GII/BG1C0004/2010/BGD capsid protein VP1 (gene: VP1)
Species: Homo sapiens
Database: Enrichr library Virus-Host PPI P-HIPSTer 2020
Set type: human proteins that interact, or are predicted to interact, with a virus or viral protein
Resource: http://phipster.org/

Genes (44):
AP2A1 APP ATM B2M BAG3 BRCA1 CD8A CTNNB1 EGFR EP300 ERBB2 ERBB3 EZR FLNA FN1 FYN GRB2 HLA-A HSPA5 IGSF8 ITGA4 LILRB1 MSN NPM1 PFAS
SFN SQSTM1 SRC STAT1 STAT3 SUMO1 SUMO2 TARS1 TERF1 TERF2 UBC UBD VCAM1 YWHAB YWHAE YWHAG YWHAH YWHAQ YWHAZ
